Organism: Homo sapiens
Source: Harmonizome dataset InterPro Predicted Protein Domain Annotations
Set type: protein domain
Association: protein-protein domain associations by sequence similarity to domain signatures
Measurement: association by computational motif search

Genes (16):
CASK, DLG1, DLG2, DLG3, DLG4, GUK1, MAGI1, MAGI2, MAGI3, MPP1, MPP2, MPP3, MPP4, MPP7, PALS1, PALS2

Set: Guanylate kinase, conserved site
Link: https://www.ebi.ac.uk/interpro/entry/IPR020590
